Gene list: MP_ABNORMAL_CELL_NUCLEUS_COUNT
Species: Mus musculus
Database: MSigDB 2026.2.Mm, Mammalian Phenotype Ontology
Description: absent or greater than one nuclei present per cell body when one is expected; often due to failed cytokinesis or events leading to apoptosis
Exact source: MP:0003706

Members (19):
Aurkb, Birc5, Cdca8, Cdk1, Cep55, Ctnnd1, Daxx, Fzr1, Glrx3, Katnb1, Lats2, Nek7, Noc3l, Nsmce2, Pds5b, Pfn1, Slc4a1, Spart, Ttyh1
